Organism: Homo sapiens
Source: Probes & Drugs

Targets (6):
- BRD4 (bromodomain containing 4): biochemical pActivity 4.93
- BRD9 (bromodomain containing 9): biochemical pActivity 4.86
- BRPF1 (bromodomain and PHD finger containing 1): biochemical pActivity 4.27
- CECR2 (CECR2 histone acetyl-lysine reader): biochemical pActivity 4.37
- CREBBP (CREB binding lysine acetyltransferase): biochemical pActivity 4.93
- TAF1 (TATA-box binding protein associated factor 1): biochemical pActivity 4.52

Compound: N-Methyl lactam
